abnormal interscapular fat pad morphology
Mus musculus (genes given as human orthologs), Harmonizome dataset MPO Gene-Phenotype Associations

any structural anomaly of the encapsulated adipose tissue located between the scapulae (Mammalian Phenotype Ontology, MP_0006320)

Link: http://www.informatics.jax.org/searches/Phat.cgi?id=MP:0006320
Set type: phenotype
Association: gene-phenotype associations from phenotyping studies of knockout mice
Measurement: association by various assays depending on phenotype

Genes (19):
- TWIST2 (twist family bHLH transcription factor 2)
- LIPA (lipase A, lysosomal acid type)
- ID2 (inhibitor of DNA binding 2)
- BSCL2 (BSCL2 lipid droplet biogenesis associated, seipin)
- HDC (histidine decarboxylase)
- PNPLA2 (patatin like domain 2, triacylglycerol lipase)
- GHR (growth hormone receptor)
- NR1H4 (nuclear receptor subfamily 1 group H member 4)
- PPARG (peroxisome proliferator activated receptor gamma)
- GNAS (GNAS complex locus)
- LPIN1 (lipin 1)
- PPARD (peroxisome proliferator activated receptor delta)
- PTPN1 (protein tyrosine phosphatase non-receptor type 1)
- BRD2 (bromodomain containing 2)
- NBEA (neurobeachin)
- RBL1 (RB transcriptional corepressor like 1)
- PLIN1 (perilipin 1)
- GCGR (glucagon receptor)
- LEP (leptin)
